# GO0060956 endocardial cell differentiation

Organism: Mus musculus
Source: miEAA, miRWalk GO mature

microRNAs (2):
mmu-miR-34a-5p mmu-miR-146a-5p
